maxillary segment
Drosophila melanogaster, FlyBase phenotype annotations (phenotypic class, or the anatomical structure affected)

Second gnathal segment, between the mandibular and labial segments. In the adult, it has a paired apodeme and a paired appendage, the maxillary palpus.

Identifier: FBbt:00000013
Parent terms: is a gnathal segment
Child terms with annotated genes: embryonic maxillary segment (14); larval maxillary segment (11); adult maxillary segment (46); apodeme of rostrum-haustellum joint (1)

Genes whose perturbation gives this phenotype (4):
- btd (buttonhead): btd<XG> (anterior) PMID:8892232
- ems (empty spiracles): ems<1> PMID:1376248
- obk (obake): obk<1> PMID:11806638
- tsh (teashirt): tsh<hs.PdZ> (heat sensitive) PMID:7925029

Further genes annotated to more specific terms (62):
acj6 Antp aos apt ato bowl br Btk Chi chico cnc dco Debcl Dfd Dll dpp esc exu ey fs(1)M3 fs(1)N ftz gcm hbn hth
l(1)2Ae l(2)gd1 lab lush lz mam mir-279 mod mxc N nej norpA oc odd omm opa Osi23 pb qed rde rdgB run Scr skd slp1
slpr smo ss tgo tor trk Trl trx tsl Ubx vvl Wnt6
